Organism: Mus musculus
Source: Rat Genome Database disease ontology annotations
Evidence codes: IMP mutant phenotype; ISO sequence orthology

Genes annotated directly (2):
- Arx (aristaless related homeobox): IMP PMID:19605412; ISO PMID:12177367
- Atp6ap2 (ATPase, H+ transporting, lysosomal accessory protein 2): ISO from CTD; ISO from OMIM; ISO from ClinVar PMID:15746149

Disease: syndromic X-linked intellectual disability Hedera type
A syndromic X-linked intellectual disability characterized by mild to moderate mental retardation and epilepsy that has material basis in mutation in the ATP6AP2 gene on chromosome Xp11.
Identifier: DOID:0060806
Synonyms: MRXE; MRXSH; syndromic X-linked intellectual developmental disorder, Hedera type; syndromic X-linked mental retardation, Hedera type; X-linked mental retardation with epilepsy
Parent terms: is a syndromic X-linked intellectual disability; is a epilepsy
